Organism: Homo sapiens
Source: Probes & Drugs

Targets (5):
- POLB (DNA polymerase beta): biochemical pActivity 6.85
- KDM4E (lysine demethylase 4E): biochemical pActivity 4.55
- NPSR1 (neuropeptide S receptor 1): biochemical pActivity 5.0
- ALDH1A1 (aldehyde dehydrogenase 1 family member A1): biochemical pActivity 4.5
- RORC (RAR related orphan receptor C): biochemical pActivity 5.25

Compound: PD229702
